dihydroorotate dehydrogenase (quinone) activity
Xenopus tropicalis, Gene Ontology annotations

(S)-dihydroorotate + a quinone = orotate + a quinol.

Identifier: GO:0106430
Parent terms: is a dihydroorotate dehydrogenase activity; is a oxidoreductase activity, acting on the CH-CH group of donors, quinone or related compound as acceptor
Aspect: molecular function
Evidence codes: IEA electronic annotation

Genes annotated directly (1):
- dhodh (dihydroorotate dehydrogenase (quinone)): enables, IEA
